Relations of Homo sapiens GSN in MSigDB transcription factor motif sets, through Pathway Commons

GSN has its expression controlled by HSF1; JUN; KAT2B; LEF1; MAZ; RFX1; STAT5A.